Organism: Homo sapiens
Source: Enrichr library Orphanet Augmented 2021
Set type: genes associated with a disease
Resource: http://www.orphadata.org/

Genes (104):
CXCR2P1, DAPP1, CR1, SIRPB1, HACD4, LYST, CLEC12A, TUT7, MAP3K2, DENND4A, MPL, ELF1, LNPEP, PLEK, GPR141, ATAD2B, RGS18, GAPT, STX11, BACH1, CALR, PTPRC, TET2, FCGR2C, ATP8B4,
SAMD9, NCKAP1L, BMP2K, VPS13B, NCOA2, ADGRE2, BIN2, UBR2, TMPPE, CNTRL, PIK3CG, HEMGN, LILRA1, XRN1, DOCK8, TFEC, SSH2, PDSS1P1, ITGAM, TEP1, EVI2B, RC3H1, RNASEL, PTPN22, GCSAML,
JAK2, CD84, NCF2, ZNF800, HIPK3, ITSN2, SPG11, NBPF10, SOS2, VPS13C, TLR8, TUBB1, RNF213, MPEG1, ANKRD44, SMCHD1, WDFY4, KLHL6, C11orf21, ATXN7, NCOA4, MORC3, BTK, GAB3, NIN,
CTSS, P2RX1, TCF3P1, ETV6, USF3, RAB44, TLR1, IRAK3, MBNL1, GP1BA, VCPIP1, RBMS1P1, SETX, DDX60L, MAP3K1, CLEC1B, ALPK1, CSF2RB, GBP5, SLC12A6, MNDA, MAP3K5, SLFN14, AFF1, ACAP2,
ARHGAP30, ARHGAP15, KMT2C, USP15

Gene set: Primary myelofibrosis ORPHA:824
